Organism: Caenorhabditis elegans
Source: WormEnrichr library GO Biological Process GeneRIF
Set type: genes linked to the term through PubMed papers that mention both

Genes (26):
blmp-1, cdc-48.1, cki-1, cul-2, cul-3, dnj-27, dnpp-1, dre-1, fer-1, fis-1, glr-1, gpb-2, kel-8, let-2, let-99, lin-12, memi-1, mig-17, nid-1, rgs-7, rnt-1, srp-6, tat-1, tra-1, unc-70,
unc-71

Set: membrane protein proteolysis (GO:0033619)
